microRNA set: RNF165
Species: Homo sapiens
Database: miEAA, miRTarBase mature

microRNAs (55):
- hsa-miR-1262
- hsa-miR-1269a
- hsa-miR-1269b
- hsa-miR-1273h-3p
- hsa-miR-1288-3p
- hsa-miR-129-5p
- hsa-miR-150-5p
- hsa-miR-186-3p
- hsa-miR-1914-3p
- hsa-miR-1972
- hsa-miR-1976
- hsa-miR-28-5p
- hsa-miR-298
- hsa-miR-3139
- hsa-miR-3184-5p
- hsa-miR-335-3p
- hsa-miR-3678-3p
- hsa-miR-3926
- hsa-miR-423-5p
- hsa-miR-4279
- hsa-miR-4515
- hsa-miR-4520-2-3p
- hsa-miR-4529-3p
- hsa-miR-4645-5p
- hsa-miR-4668-3p
- hsa-miR-4673
- hsa-miR-4680-5p
- hsa-miR-4682
- hsa-miR-4701-3p
- hsa-miR-4722-3p
- hsa-miR-4740-5p
- hsa-miR-498-5p
- hsa-miR-5009-5p
- hsa-miR-500a-5p
- hsa-miR-501-5p
- hsa-miR-5194
- hsa-miR-5197-3p
- hsa-miR-627-5p
- hsa-miR-6516-5p
- hsa-miR-6727-3p
- hsa-miR-6734-5p
- hsa-miR-6736-5p
- hsa-miR-6738-5p
- hsa-miR-6741-5p
- hsa-miR-6747-3p
- hsa-miR-6778-3p
- hsa-miR-6838-3p
- hsa-miR-6857-3p
- hsa-miR-708-5p
- hsa-miR-7850-5p
- hsa-miR-8058
- hsa-miR-8063
- hsa-miR-8075
- hsa-miR-8081
- hsa-miR-937-5p
